Organism: Homo sapiens
Source: Harmonizome dataset GeneRIF Biological Term Annotations
Set type: biological term
Association: gene-biological term associations from literature-supported statements describing functions of genes
Measurement: association by literature curation

Genes (401):
PGR, DMD, ACTN3, EPHX1, GJA8, IRF6, CFTR, ACOT13, HOMEZ, CYP2C19, RET, FOXP3, SERPINA1, KLK2, BSCL2, HNF1A, FCER2, CXCL8, PACRG, TP73, MAOB, MYH7, COMT, SLC44A2, OPTN,
HOXA1, TMPRSS11A, SLC16A4, MYOC, ABCC8, GH1, PRKN, IL10, UCP3, DRD1, NOD2, APOB, ACE2, MECP2, HNMT, PRPF31, NDP, PKD1, CCR5, ADH1C, MYBPC3, PRSS2, CLU, MYH9, ELAC2,
CYP11A1, F5, C2, CPB2, BIRC5, PINK1, HOXB1, F2, MT-ND4, CCL5, GSTT1, WDR36, HFE, GAL, MIR196A2, IL4R, EDN3, EGFR, BMP4, NFKB1, ARSA, EIF4G1, RAD51, LOXL1, DNAAF4,
ESR1, FAM13A, FLT3, OPRM1, PPP2R2B, LEPR, CYP2C8, TSC2, BRCA1, SGCG, CYP1A1, CTLA4, CX3CR1, LCT, SRD5A2, CYP2A6, JAK2, NLRP7, GNAS, F7, CYP2D6, SYK, CARD8, PROC, DES,
DDC, KCNQ3, GJB6, TP53, TGFB1, ERBB2, CAPN10, G6PD, PLA2G6, CD46, COL1A1, VAV2, GABRB2, HSD11B1, LIG1, BRCA2, TULP1, TFPI, HBD, TSC1, VAV3, AR, LIPH, HLA-B, MAOA,
SOD3, APEX1, ADRB1, PON1, GRIK2, CYP19A1, MMP1, ACACB, MBL2, ZHX2, DOK5, FCGR2B, RARB, FTO, OGG1, ABCG8, LPL, AGT, HLA-DQB1, IRS1, XRCC1, GATA4, KIT, F8, PIK3CA,
AURKA, UTP4, CHRND, GRIK3, DBH, FSHR, ABCG2, DNASE1, TPMT, BRAF, FMR1, SHBG, CYP2E1, GJA3, GP9, TLR2, ANGPT2, DAZL, CAPN3, CFB, BCKDHB, IL1B, TYR, ANXA2, ROBO1,
RHO, CASP8, HLA-DRB3, CTH, GABRA6, IL3, AGTR1, TLR9, ALDH2, ITGB3, IFNG, SERPINE1, CYP3A5, VWF, MMP9, ARMS2, GJB2, FOXL2, AKT1, NBN, NR1I2, NAT1, F12, CFH, CXCL12,
RAF1, GP1BB, CXCR2, CTSC, NAT2, EPHA2, CHRNA1, TNFRSF10A, GABRR2, CRP, GP1BA, PRKCB, PROM1, CYP17A1, MCFD2, HSPA1B, ABCD1, GBA1, CYP1B1, MC1R, IREB2, GABRA1, SNAP25, IL18, CYP2C9,
PIN1, IRF1, NFKBIA, UGT1A1, MLC1, NAMPT, INSIG2, NT5C3A, BCKDHA, GDF15, NR4A2, CD44, MRPL19, HBA2, VSX1, ACE, TLR4, SPARC, ADAM33, MGP, SLC15A2, NQO2, NPHS2, HOXA5, CHRNG,
MC4R, ALPP, GABRA2, SLC6A3, EN2, TCF7L2, ADRB2, SLC6A4, TPH2, IL13RA1, HRAS, PDE4D, UBE2B, NEUROD1, VDR, LRRK2, CDKL5, HGD, TNF, PAX6, ABCB1, MTNR1B, TGFB3, F9, DIO2,
APOA5, UCP2, CCND1, COL2A1, MFRP, CYP1A2, INPP4A, GJC3, MMP2, FAS, IHH, RS1, DRD4, MTHFR, SIRT1, IL1RN, IL6R, HLA-DQA1, MIR146A, ADIPOQ, RELN, HLA-A, TCF4, VEGFA, DHH,
SPINK1, NEU1, CHIA, NQO1, HTRA1, KLK3, RIPK2, ATP7B, GLDC, CR1, POLB, ASPA, CETP, TAP1, ACKR1, CRYGS, APOE, EXT2, TYMS, PLAT, SPINK7, EXT1, BCHE, DRD2, GSTM3,
GSTM1, PPARG, PTGDR, MICA, MAPT, PHEX, APAF1, CCHCR1, APOBEC3B, SHH, NOS3, SLC4A11, CHDH, ABCC2, ZPR1, HSPA1L, IL6, TRIM5, ADAMTS17, INHA, MCC, HPRT1, IL4, CDKN2A, GPX1,
CDKN1A, NRG1, P2RX7, NOS2, INSR, ITGA2B, IGF1, IL12B, MT-ND6, ERCC2, NPY, SLCO1B1, AMELY, GALT, SERPINF1, SERPINA3, LEP, KCNJ11, TLR3, GSTP1, SERPINE2, NR2E3, RBP4, MTR, CCR2,
NEUROG3, VPS35, ESR2, GALK1, HBB, NOD1, FHIT, CHEK2, NOL11, FXN, SLC4A1, CDH1, RASSF1, DAPK1, ENPP1, OCRL, CYB5R3, SNCA, FZD4, F10, HLA-DRB1, CHGA, NTF4, TCN2, VKORC1,
AGER

Gene list: indian
In North America the term is used to distinguish a person having origins in the original peoples of the Indian sub-continent from Native Americans. (Experimental Factor Ontology, EFO_0003153)
